BLOC1S1 (Homo sapiens): relations recorded in MSigDB transcription factor motif sets

BLOC1S1 has its expression controlled by ARNT; CBFA2T2; CBFA2T3; JUN; MYC; RUNX1; RUNX2; SREBF1; SRF.